negative regulation of glial cell proliferation
Sus scrofa, Gene Ontology annotations

Any process that stops or decreases the rate or extent of glial cell proliferation.

Identifier: GO:0060253
Parent terms: is a negative regulation of cell population proliferation; is a negative regulation of gliogenesis; is a regulation of glial cell proliferation
Regulates: negatively regulates glial cell proliferation
Aspect: biological process
Evidence codes: IEA electronic annotation; ISS sequence or structural similarity

Genes annotated directly (3):
- HES1 (hes family bHLH transcription factor 1): involved in, IEA
- NOTCH1 (notch receptor 1): involved in, IEA
- SOX11 (SRY-box transcription factor 11): involved in, ISS; IEA
